Factor: Art1 (Arginine methyltransferase 1)
Species: Drosophila melanogaster
Database: ChIP-Atlas target genes
Method: ChIP-seq peaks within 5 kb of the transcription start site, averaged over public experiments; at most 1,000 genes are listed

Genes ranked by mean peak score (1000):
ORY, Gpa2, zyd, spir, CG6912, CG42788, CG3987, CG3984, Ir20a, CG42329, heph, CG11360, robl37BC, RpL30, Ns4, Amacr, Pp1-Y1, RpL37-1, RpL37A, CG40191, Obp56f, Obp56e, CG8517, Tim17b, Ent1, RpS30,
CG15696, eEF1gamma, Cisd2, Brd8, CG32816, ZC3H3, Pus7, CG43163, CG31559, unc-5, Ipp, Kots, SIFaR, HisT, Srrm234, RpL23A, RabX5, CG7974, CG13930, chn, Spf30, CG34417, Tsp39D, eIF3f1, Maf1,
bam, RpS27, Nup37, Nup358, CG11854, RpS26, isoQC, CG5969, CG32428, RpL19, Phk-3, CG3776, cGlr2, CG2765, Cul2, SAK, Cdk12, CG8728, CG34430, CG30380, CG30379, tou, Egm, RpL36A, Megf8,
CG7367, CCDC53, CG12502, Tpc2, RpL41, NaCP60E, CG9083, raw, Sry-delta, Sry-alpha, RpL32, CG7943, Spt5, RpL11, EloC, Arl6, pAbp, SERCA, Cipc, kek1, p24-2, Unc-115b, CG32939, CG18542, Cnx99A,
link, Roe1, Nadk1b, CG13334, inaD, RpL23, CG31729, CG16824, CG13531, CG8435, spartin, rpk, Karybeta3, Dlip2, RpL6, CG1774, CG1638, CG11906, CG10474, AANATL6, AANATL5, mRpL48, cpb, CG17660, RpL5,
CG17490, Tif-IA, RpL34b, RpL21, Or85f, CG9356, CG8135, CG8132, CG34117, CG3358, BBIP1, tun, CG8249, alien, Try29F, CG18661, CG17906, CG17493, Ggamma1, CG8252, CG30349, CCT8, Not3, Arts, Rcd5,
Gr64f, CG11593, RpS11, CG8858, CtsL3, eRF3, SC35, CG5435, Mpc1, CG42613, CG8160, CG8157, CG8155, Arf6, RpS27A, LSm-4, Klp31E, Ir31a, Ip259, CG5355, CG17768, RpS15, CG4945, CG4927, pan,
RpS3A, sqz, nanos, Nsun5, CG42359, CG11779, erm, Der-1, eIF3j, CG12134, CG12133, Sec13, RpS3, CG4408, ATPsynCF6, Tapdelta, CG13204, CG13203, Rif1, Tsr1, lectin-22C, Su(dx), CG42296, neo, Vps16B,
CG7829, Dci, nolo, eEF2, CG2225, nSMase, hob, eIF1, RpL28, Larp4B, Rsph9, Polr2J, CG15141, scpr-C, RpL3, CG6693, CG6689, CG17726, stl, CycB, mre11, Ppt2, Osi21, CG33695, PIG-G,
CG1603, CG1602, Fer2, CG5916, Mic26-27, Phb2, CG15096, RpL15, eEF1beta, Psi, CG6435, CG6429, CG6426, CG6421, mRpL44, Snr1, RpL35A, POLDIP2, PEK, RpL13, Rab7, LSm3, Dref, CG5850, CG33108,
Epp, eEF1alpha1, Srp54k, Gen, ERp60, capt, Tango14, CG5080, RpLP2, Dolk, pzg, ppl, CG12974, plu, RpS18, PCNA, CG8908, CG4362, Orp8, Rab2, Mob4, CG3270, CG1092, ebi, cta,
RpLP1, CG13692, CG13690, CG11885, BBS8, botv, CG15117, CG33230, CG13926, CG12105, ABCB7, RPA1, Mcm2, Karl, CkIIbeta, CG8777, Nadk2, Ctu1, Boot, D19B, CG43293, CG10274, Sur, RpL7, Ripalpha,
CG34159, CG6901, CG44044, E(Pc), CG3823, CG12219, yata, ppk6, Wdr24, Spec2, RpL13A, IntS11, Hacl, Efhc1.2, CG31551, Dph4, ATPsyngamma, bug, Mlf, Diap2, Cyp4aa1, COX6AL, CG8299, CG32213, CG18294,
RFeSP, Rab3GAP1, CG14352, step, CG1416, TBC1D23, Pino, Iris, CG9467, CG8526, CG4577, SMC5, CRIF, CG7634, Strip, RpS20, Gtpx, CG17272, CG17271, CG17270, CG14961, snama, CG16786, MrgBP, cold,
Ptth, Pph13, Ipk2, Psc, PIG-O, CG5174, Task6, Lkb1, CG9588, rswl, Prp19, Lamtor2, CG30120, Dnaaf3, tin, pre-mod(mdg4)-O, pre-mod(mdg4)-N, pre-mod(mdg4)-AA, mod(mdg4), brv1, CG32212, RpL38, tef, CG8950, Mov10,
RNASEK, CSN4, CG8726, CG14763, Plap, CG31922, EMC10, hng2, Pif1B, Pif1A, CG9839, CCT7, arx, RpL26, CG6843, CG3902, THADA, Hers, pnut, Gr43a, Glo1, CG11112, Fa2h, Nup44A, ACC,
zetaCOP, CG13032, l(2)k09913, PPO3, Fatp2, DCTN3-p24, CG9890, CG44253, Yip1d1, Vha68-1, mTor, coil, Socs44A, Nup50, Asap, Vps37B, CG2604, Prosbeta2R2, CG14664, CG1116, caly, Gnpnat, CIA30, CG7601, Lipt1,
CG44242, CG42837, CG6330, pen-2, Ote, CG17715, RpL24, CG7110, CG16957, CG10859, RpL27, CLS, Idh3g, CG4743, eca, eIF3d1, GILT3, GILT2, CG9444, CG18754, CG16710, Tmem63, uno, kri, Smyd4-4,
SkpB, S6k, CG42272, CG18343, Tre1, RpL35, Rab18, RpL17, CG3168, CG14439, SREBP, Ir76a, Gyc76C, CG42637, Oda, EndoG, CG8860, CCT5, CG4822, CG13694, St4, PheRS-m, CtsL1, CG42806, CG18568,
CG5078, CG32425, CG17637, cv, PGAP1, CG3149, Acadvl, CG17601, l(2)09851, Sobp, Sln, S2P, Gp210, CG7791, CG43190, CG34229, CG34200, rhi, Sf3b3, Oxp, CG42554, CG42553, CG13901, CG13887, CG10936,
ValRS, Kdm4B, ver, eIF2beta, Gcn5, stj, ncd, ca, Etfb, CG7789, Gclm, CG17625, frtz, SLIRP2, Rim2, Mkk4, Dhod, CG42489, Sys1, Vha55, Snx3, Not10, CG18530, Trpm, RtGEF,
La, mod, krz, orb, Cdc16, CG6763, CG6293, CG2233, CG17698, Ets21C, plx, ox, mRpL18, Taz, Nacalpha, Dgkepsilon, TwdlV, Tsp42Eg, Tsp42Ef, Rm62, Or82a, CG43647, CG14644, CG10280, stai,
WDR79, Arpc4, RpS9, CG3408, CG33703, CG33702, meigo, Wnk, Vha16-1, Usp8, SNF4Agamma, CG7173, Trm7-34, mts, kl-5, Usp47, Rack1, DnaJ-1, Usp1, CG14507, wge, Irp-1A, Alg-2, row, mRpL41,
PpV, MED7, Cap-H2, CG8093, CG8079, CG31272, CG14691, CG11808, ebd1, CG3386, CG17129, psidin, PIG-L, Sam-S, Nhe1, Creld, spi, msb1l, Pmvk, IntS14, CG14341, IP3K1, CG4036, CG13123, ZnT86D,
Tctp, SdhC, RpS25, CG4820, CG3107, vig, Rab1, Idi, CG3308, AP-2sigma, swi2, rdgBbeta, LeuRS-m, Dhc64C, CG9636, CG33722, CG18749, Ada2b, kcc, Nap1, CG13562, CG8840, CG31952, Spf45, Rnb,
Drice, mRpL27, Secp43, RpL27A, ND-B8, Gs1l, CG15443, CG15439, CG15435, dup, SRPK, Rbp4, Hrb87F, B52, l(1)G0320, RpS28b, CG32700, CG15317, CG41562, CG40813, trio, mRpS17, Nop60B, CG9205, nmdyn-D7,
Spt, PAN2, CG8243, CG8237, AIMP1, vir-1, pasi1, CG7379, CG43102, CG17806, CG17803, kra, SecS, CG5510, CG13606, Sfp79B, RpLP0, Charon, CG7139, CG7133, CG7130, CG4896, CG4887, SmydA-5, Ars2,
mRpL52, U2A, CG12826, CG12107, RpS21, CG3104, CG2991, CG15098, CG15097, CG15083, CG15082, dap, Patr-1, Ctr1B, Coq2, CG7483, Trm7-32, bdwf, CG18213, CG12374, CG11698, CG11694, CG10459, ova, eEF1delta,
Strn-Mlck, Scgbeta, Pp1-87B, NANS, CG8366, CG17202, Strica, Hydr1, CG18659, tsr, sei, gammaSnap1, mrj, Su(var)2-HP2, Shark, Sec61beta, CG12863, hemo, CG7691, CG43210, Tim23, Gpb5, Tace, Nph, Nlp,
CG7912, CG34298, RpL10, Fatp3, CkIIalpha, Fak, Boh2, P32, IBIN, CG30109, CG30108, Vps20, RpS16, CG4294, kat-60L1, jagn, Smyd5, Rpn13, Oga, Nelf-A, Ddrgk1, CG3337, CG2082, CG17732, CG14182,
AGO1, CG34219, slif, Ssl1, Pep, Chro, CG43085, BaraB, Mos, shv, mRpS5, crq, RpL14, Nelf-E, CG6282, CG5989, CG4133, cnir, SerRS, Rgk1, CG17260, CG17258, CG17221, CG11961, CG10051,
lola, glo, Kyat, COX5A, PIG-F, Lon, SPoCk, Kaz-m1, E(spl)m4-BFM, E(spl)m3-HLH, E(spl)m2-BFM, fax, ash1, Taf6, CG9368, ana2, CG13751, opm, lin, hiw, eIF4E6, dob, Pgi, ND-B18, CG1951,
CG14518, Fam92, Trm1, CG5446, Naam, sxc, CecB, CecA2, CecA1, Nubpl, beta4GalNAcTA, Hsc70-5, CG8531, twr, agt, CG1307, vret, SCAP, HP1c, Dcr-1, CG6985, CG14591, U2af38, Stip1, Pi3K21B,
Gpo2, Cyt-b5, Corin, CG3625, CG1598, CG11562, Pbp49, Pabp2, Obp44a, CG42516, CG14903, CG14891, stum, eIF3k, Tbp, Sap-r, BaraC, CG15547, CG10307, Rat1, CG8248, Polr1F, pre-mod(mdg4)-Y, pre-mod(mdg4)-X, pre-mod(mdg4)-W,
pre-mod(mdg4)-V, pre-mod(mdg4)-U, pre-mod(mdg4)-E, pre-mod(mdg4)-C, pre-mod(mdg4)-AE, pre-mod(mdg4)-AD, pre-mod(mdg4)-AB, Obp47b, Jupiter, Fpps, CG7745, CG7741, CG6791, yin, Snp, CG2930, CG13501, Grl58a, PolrMT, CG14340, CG14339, Cdk2, CG7556, CG7453, CG42322,
CG33253, CG31205, CG17267, dbe, aru, PNUTS, dgt1, Zip99C, Xxylt, Rsph4a, RpS8, EbpIII, CG7824, CG4324, CG3907, CG15514, Adk2, pwn, Incenp, Br140, pbl, alpha-Cat, ND-MLRQ, CG8281, Tmem43,
lncRNA:CR32368, CG30060, ATP8A, mgr, mRpL40, Ipo9, Irbp, stc, MFS12, CG15269, pll, TfIIA-L, TTLL6B, CG5984, rempA, Tspo, CG2794, uncNacbeta, Pcd, Naa40, LanA, Kul, CG34296, CG33946, CG18731,
dpa, didum, Df31, CG1620, Ac3, lectin-30A, borr, aust, Ggamma30A, CG33791, CG18170, CG12104, RpL40, CG3702, mRpS11, Ns1, Pngl, CG12730, l(2)10685, Vps29, Tfb4, Snx27, CG15773, galectin, CG11374,
Urod, Smyd4-1, RpL31, Map60, CG1827, CG12929, nenya, mino, RpL4, Boh1, CG12259, BCAS2, vig2, TTLL5, Mocs2B, Mocs2A, Clbn, CG31510, Tm1, nero, eEF1alpha2, awd, CG1910, CG1896, Tbca,
gnu, NHP2, CG17839, CG1513, PI31, ADD1, vrs, Desat1, CG46427, CG45218, CG17207, Mmp2, Hnf4, CatB, CG12446, fan, Nulp1, Jheh3, Jheh2, Jheh1, CG9630, CG43069, CG18190, CG15506
